Organism: Homo sapiens
Source: miEAA, NPInter mature

microRNAs (6):
- hsa-miR-1298-5p
- hsa-miR-212-5p
- hsa-miR-217-5p
- hsa-miR-331-3p
- hsa-miR-362-5p
- hsa-miR-409-5p

microRNA set: RP11-611D20.2
